Organism: Homo sapiens
Source: Enrichr library Azimuth 2023
Set type: marker genes of a cell type
Resource: https://azimuth.hubmapconsortium.org/

Genes (9):
AOAH, ATP8B4, CIITA, FYB1, HLA-DPB1, HLA-DRB1, MSR1, RTN1, TLR2

Gene set: Kidney-L2-Monocyte-derived
